# Short-Rib Thoracic Dysplasia 15 with Polydactyly

Organism: Homo sapiens
Source: Rat Genome Database disease ontology annotations
Evidence codes: IAGP association of genotype and phenotype

Genes annotated directly (1):
- DYNC2LI1 (dynein cytoplasmic 2 light intermediate chain 1): IAGP from ClinVar; IAGP from OMIM; IAGP from ClinVar PMID:17576681; 4 more

Identifier: DOID:9004314
Synonyms: SRTD15
Parent terms: is a asphyxiating thoracic dystrophy
